GOBP_PYRIMIDINE_NUCLEOBASE_TRANSPORT
Mus musculus, MSigDB 2026.2.Mm, GO biological process

pyrimidine nucleobase transport

Exact source: GO:0015855

Members (8):
Aqp9, Slc28a1, Slc28a2, Slc28a2b, Slc28a3, Slc29a1, Slc29a2, Slc29a3
